Organism: Canis lupus familiaris
Source: Gene Ontology annotations
Aspect: molecular function
Evidence codes: IBA biological aspect of ancestor; IEA electronic annotation; ISS sequence or structural similarity

Genes annotated directly (4):
- SH3BP4 (SH3 domain binding protein 4): enables, IBA; IEA
- EIF5 (eukaryotic translation initiation factor 5): enables, IBA; IEA
- GPSM2 (G protein signaling modulator 2): enables, IBA; IEA
- NGB (neuroglobin): enables, ISS; IEA

Genes annotated directly: enables, IEA (11):
- ITGB1BP1 (integrin subunit beta 1 binding protein 1)
- CCDC88A (coiled-coil domain containing 88A)
- GDI1
- ARHGDIG
- GPSM1 (G protein signaling modulator 1)
- CHML (CHM like Rab escort protein)
- A0A8I3P647
- A0A8I3PPL6
- CHM (CHM Rab escort protein)
- GDI2
- SESN2 (sestrin 2)

Further genes annotated to more specific terms (2):
- ARHGDIA
- ARHGDIB

GO term: GDP-dissociation inhibitor activity
Prevents the dissociation of GDP from a GTPase, thereby preventing GTP from binding.
Identifier: GO:0005092
Synonyms: GDI
Parent terms: is a GTPase regulator activity
Child terms with annotated genes: Rab GDP-dissociation inhibitor activity (3); Rho GDP-dissociation inhibitor activity (3)
